# rough coat

Organism: Rattus norvegicus
Source: Rat Genome Database, Mammalian Phenotype annotations

coat does not have the usual smooth appearance

Genes whose perturbation gives this phenotype (2):
- Mecp2 (methyl CpG binding protein 2): PMID:27329765
- Gla (galactosidase, alpha): PMID:29979634

Identifier: MP:0010179
Parent terms: is a abnormal hair texture
